tooth eruption
Bos taurus, Gene Ontology annotations

The tooth development process in which the teeth enter the mouth and become visible.

Identifier: GO:0044691
Parent terms: is a animal gross anatomical part developmental process; part of odontogenesis
Aspect: biological process
Evidence codes: IEA electronic annotation

Genes annotated directly (1):
- FAM20A (FAM20A golgi associated secretory pathway pseudokinase): involved in, IEA
